microRNA set: histone H2AR3 methyltransferase activity (GO:0070612)
Species: Mus musculus
Database: miEAA, GO Annotations indirect mature

microRNAs (2):
mmu-miR-425-5p, mmu-miR-15a-5p
